# Release of Hh-Np from the secreting cell

Organism: Rattus norvegicus
Source: Reactome, Enrichment Map gene sets
Note: members projected from human orthologs

Genes (7):
- Dhh (desert hedgehog signaling molecule)
- Disp2 (dispatched RND transporter family member 2)
- Gpc5 (glypican 5)
- Ihh (Indian hedgehog signaling molecule)
- Notum (NOTUM, palmitoleoyl-protein carboxylesterase)
- Scube2 (signal peptide, CUB domain and EGF like domain containing 2)
- Shh (sonic hedgehog signaling molecule)

Identifier: R-RNO-5362798.1
